# Deficiency of mevalonate kinase

Organism: Homo sapiens
Source: DisGeNET, all sources
Class: Disease or Syndrome

Score 0.3 or more (2):
MVK, HMGCR

Score below 0.1, mostly text-mined (18):
TNF, NLRP3, MEFV, IL1B, RAC1, TNFRSF1A, RHOA, FDFT1, GRID2, IFNG, IL1A, SAA1, PSTPIP1, SEC23B, PMVK, ADA2, NLRC4, MMAB

UMLS: C0342731
